negative regulation of calcium ion transport into cytosol (GO:0010523)
Mus musculus, miEAA, GO Annotations indirect mature

microRNAs (24):
mmu-miR-1187, mmu-miR-149-5p, mmu-miR-15a-5p, mmu-miR-16-5p, mmu-miR-181a-5p, mmu-miR-1904, mmu-miR-195a-5p, mmu-miR-204-5p, mmu-miR-210-3p, mmu-miR-3098-3p, mmu-miR-3105-3p, mmu-miR-340-5p, mmu-miR-34a-5p, mmu-miR-429-3p, mmu-miR-449a-5p, mmu-miR-466a-5p, mmu-miR-466d-5p, mmu-miR-466e-5p, mmu-miR-466i-5p, mmu-miR-466k, mmu-miR-466l-5p, mmu-miR-466p-5p, mmu-miR-497a-5p, mmu-miR-503-5p
